GO term: adenylate cyclase-inhibiting G protein-coupled acetylcholine receptor signaling pathway
Species: Danio rerio
Database: Gene Ontology annotations
Description: An adenylate cyclase-inhibiting G protein-coupled receptor signaling pathway initiated by acetylcholine binding to its receptor, and ending with the regulation of a downstream cellular process.
Identifier: GO:0007197
Synonyms: muscarinic acetylcholine receptor, adenylate cyclase inhibiting pathway; muscarinic acetylcholine receptor, adenylyl cyclase inhibiting pathway
Parent terms: is a adenylate cyclase-inhibiting G protein-coupled receptor signaling pathway; is a G protein-coupled acetylcholine receptor signaling pathway
Aspect: biological process
Evidence codes: IBA biological aspect of ancestor

Genes annotated directly (2):
- chrm3a (cholinergic receptor, muscarinic 3a): involved in, IBA
- chrm4a (cholinergic receptor, muscarinic 4a): involved in, IBA
